# Sdcbp

Organism: Mus musculus
Source: miEAA, NPInter mature

microRNAs (7):
mmu-miR-135a-5p, mmu-miR-135b-5p, mmu-miR-1905, mmu-miR-1929-5p, mmu-miR-21a-3p, mmu-miR-22-3p, mmu-miR-320-3p
